Organism: Homo sapiens
Source: ChEA3 tissue library, brain
Content: genes co-expressed with the factor in samples of this tissue

Co-expressed genes (300):
CCDC88A ASTN2 SULT1B1 FRK RPAP2 FAM228B ANKRD12 ANKRD36C SHISA9 TMEM212 MIPOL1 FAM241A XAF1 AHI1 FSIP2 MAB21L3 ADAMTSL3 SFT2D2 RPL7P22 CYSLTR1 NEMF PNISR ADAM32 WDPCP ZNF471
ANKRD36 CCDC144A KPNA5 PEAK1 TBC1D8B HTN1 CDC42BPA ANKRD20A1 BLOC1S6 ANKRD36B DRC11 SEPTIN7 MORC4 NEDD4 ZSCAN30 REXO1L1P CFAP69 SOD2 ANKRD20A5P NOPCHAP1 ATP9B HLA-DQA1 BAZ2B PGM5P2 TMEM45A
ZC3H11D CLN5 SPTLC3 CCDC144BP FBXO15 CCDC144CP ATP10B CHD9 TCAF2 CYP3A5 RP1-21O18.3 JMJD1C OPHN1 INTU KIAA1328 GOLGB1 BRD10 MYLK3 REL CFLAR CYP46A1 ARID4A PARP15 BDP1 RP11-536C10.3
CEP290 KCNE4 ODF2L KYNU RP11-749H20.3 RNPC3 FCRL5 SZT2 ZRANB2 ANKRD20A3P ZNF638 AP002962.1 ABCA9 ITSN2 ARHGAP15 ZBTB20 MAN1A2 EPPIN PPP1R12A RP11-153M7.3 ZC3H6 ABCC9 TAOK3 RASEF ASB3
CCDC91 MYO6 GCC2 TRAPPC3L N4BP2L2 ORC4 ANKRD36BP2 HTN3 CFAP54 ZNF37BP NXNL2 CPLANE1 TBC1D32 RBM25 TFPI KMT2E GRAMD4P3 SNX13 RDH16 RB1CC1 PUS7L FAM184A LDHAL6CP MAP9 IL1RAPL2
ASPA SREK1 ZNF37A ANKRD26 SDCCAG8 LUC7L3 USP32P1 PLEKHA5 RAD50 UBE3A TIGD1 CCDC30 CCDC171 KCNV1 CSPP1 TCEAL2 POTEC RSRP1 AP000769.1 SNTG1 TMEM182 ITPR2 OGA SPP2 KMT2C
MYORG DMD ARHGAP21 TCF4 RP11-47I22.4 DST NEK1 VPS13C FTO ARAP2 GRIA3 ATRX CAPS2 NTRK3 CLIP1 SLC15A2 ADGRB3 SPAG9 CACNG8 TPH2 CCPG1 AKR1B15 GRIA2 MIR9-1HG RP11-673C5.1
POU2AF1 AL023806.1 ZNF292 PCM1 DNAJC10 SHPRH ERICH3 BOD1L1 SPATA6L PDE4DIP VPS13B CCDC122 CEP126 ANKRD20A4P KIF21A RNF180 GRIA4 MAGI1 CCDC82 CCDC66 GOLGA8B UGGT2 ACSM2A KIF3A CENPC
PPFIA2 KLRD1 DMTF1 CEP162 ACOT11 NAV3 UQCRB RP11-526A4.1 STK3 RBBP6 CHD6 TECRL IL1RAPL1 ZNF519 FAM171B ANKRD20A19P ABO USP33 AC008565.1 DELEC1 SHTN1 SLFN12L CREBRF MAGI2 ZNF736
FER TTLL7 REV3L CACNB2 ASB4 CNTNAP3B APOL4 DZIP3 ERC2 CMYA5 ABCA6 GAD1 RP11-113I24.1 POLR2J3 SMARCA2 ACTN2 GADL1 MCTP1 FRYL DNAH6 EFHC1 SCAPER SYTL2 ROCK2 ADD3
PLCB1 PIK3C3 EEA1 PDS5B AHSA2P LINC02898 NEDD4L DPY19L2P1 FBXW7 TCEAL5 NBPF14 RP1-76C18.1 GPR135 TTC3 PCDHA4 SCN1A CCDC125 PPP1R9A UNC80 PPIP5K2 ANKRD18A RUFY2 USP8 EFCAB6 PCLO
TPTEP1 EMC2 SRGAP2C MPDZ ANKRD26P3 SCRG1 IGFL4 MPV17L CEP350 AC006509.7 CCDC7 HTRA4 TTN SRSF11 TRIP11 CTD-2554C21.2 RYR3 ANKRD20A2P SYCP2 CLK1 FAM153B CSMD1 PHIP TNIK ESF1

Transcription factor: ZMAT1 (zinc finger matrin-type 1)
